GO term: N-acetylmuramoyl-L-alanine amidase activity
Species: Mus musculus
Database: Gene Ontology annotations
Description: Catalysis of the hydrolysis of the link between N-acetylmuramoyl residues and L-amino acid residues in certain bacterial cell-wall glycopeptides.
Identifier: GO:0008745
Parent terms: is a hydrolase activity, acting on carbon-nitrogen (but not peptide) bonds, in linear amides; is a peptidoglycan muralytic activity
Aspect: molecular function
Evidence codes: IBA biological aspect of ancestor; IEA electronic annotation; ISO sequence orthology

Genes annotated directly (4):
- Pglyrp1 (peptidoglycan recognition protein 1): enables, IEA; IBA
- Pglyrp2 (peptidoglycan recognition protein 2): enables, IEA; IBA; ISO
- Pglyrp3 (peptidoglycan recognition protein 3): enables, IEA; IBA
- Pglyrp4 (peptidoglycan recognition protein 4): enables, IEA; IBA
